Organism: Homo sapiens
Source: Harmonizome dataset GO Biological Process Annotations 2025
Set type: biological process
Association: gene-biological process associations from curated gene annotations
Measurement: association by literature curation

Genes (43):
MYLK2 ACTA1 POPDC2 SIX4 MEF2C LEMD2 SLC25A37 RYR1 EGR2 PPP3CA SKIL MYH14 MYF5 IGSF8 SVIL ANHX MYL6B CSRP3 CAV1 TCF21 SKI MYOD1 FOXL2 MYORG KLHL41
MYOG MYL11 PPP3CB POPDC3 VRK3 MYF6 DMD MYOZ2 CFLAR CAV2 POPDC1 LMOD3 SIX1 SELENON MYOZ1 MYL6 KLHL40 ZBTB18

Set: skeletal muscle tissue development
The developmental sequence of events leading to the formation of adult skeletal muscle tissue. The main events are: the fusion of myoblasts to form myotubes that increase in size by further fusion to them of myoblasts, the formation of myofibrils within their cytoplasm and the establishment of functional neuromuscular junctions with motor neurons. At this stage they can be regarded as mature muscle fibers. (Gene Ontology, GO_0007519)
Link: http://amigo.geneontology.org/amigo/term/GO:0007519
